Transcription factor: ZNF585A (zinc finger protein 585A)
Species: Homo sapiens
Database: ChEA3, ARCHS4 co-expression library
Content: the 300 genes whose expression follows the factor's most closely across public RNA-seq samples

Co-expressed genes (300):
INTU CFAP69 KCNV1 HTN1 CCDC122 TIGD1 POU5F2 CCDC169 AKR1B15 FBXO15 GADL1 FGF13 ACOT11 FAM228B NXNL2 RPAP2 U2AF2 IGFL4 ASB3 WTIP SPATA6L PCDHA4 FSIP2 ZNF670-ZNF695 SHISA9
TEX9 FRK TPH2 OLA1P3 ADAM32 EFCAB6 CCDC125 GALR1 TMEM212 CLN5 LDHAL6CP KIR3DX1 MIPOL1 MAGI2 ZSCAN30 STK33 INO80C ATP10B FAM221A HDGF APH1A ASTN2 UPF1 MCF2L2 KIAA1328
TMC2 ZDHHC15 ZNF519 EPPIN ODF2L CCDC30 SSBP2 LRRC59 CCDC90B SZRD1 HTRA4 TRAF7 ZNF793 ZNF471 MOGS GANAB CENPB ZNF37BP ADAMTSL3 TCAF2 LHFPL5 REXO1L1P MYLK3 HNRNPL AKT1
EYS TMEM182 P4HB PRKCSH WDPCP EIF4G1 APOL4 PRPF19 CYP46A1 ABCA9 SRD5A1 ORC4 ATXN7L3 CYB5R5 B4GALNT2 NELFB SDF4 ZNF382 DYNAP NACC1 RAB35 TOGARAM2 ANKRD20A19P POTEC SHC4
SPTLC3 ISY1-RAB43 ZNF891 ZBTB8B RAB1B TRAPPC3L ZNF37A FLII INPPL1 NFE2L1 MTA2 WDR1 CAPS2 CHMP4B BAG6 ZNF774 EFHC1 GNB2 CFAP92 NOP9 ATP9B PPP6R1 CCDC144A GSTO2 SEC61A1
CLUH YKT6 KCNB1 SLC22A25 SLC14A2 EFCAB12 MGAT4B GPR137C GLIPR1L2 ZNF713 ARHGDIA FOXL2NB DAZAP1 BLTP2 LAMP1 HDLBP RAB9B NUCB1 EFCAB3 HELB MYH9 RAB5C PKD1L2 ZNF562 RASEF
ZNF480 CAPNS1 PRDM5 ERF MBD5 FAM227A TTC7B TTC34 DELEC1 GNB1 HNRNPUL2-BSCL2 HNRNPUL1 USP33 RPS6KA4 AP4S1 SLC39A7 TEX35 ZNF620 ZDHHC5 DNAJC5 PPP1R9B SART1 HTN3 SEPTIN9 MINK1
ASPA CYSLTR1 RNFT2 THAP6 TCF23 TCTN1 YBX1 MLLT11 DPYSL2 PKM FAM120A ZNF598 CALR TRIM28 ALG11 CHPF2 SH3BP5L OR11A1 ZNF568 NIBAN2 HIRA MYO1C LASP1 EIF3B SLC4A2
FCRL5 IRAK1 PTPA MARCHF6 TAOK2 OR7D2 RAD23B DDHD1 GTF2IP7 CECR7 EIF5A CATSPERG RDH16 EIF4H ATXN3 NPAP1 ZNF426 RPL12 EEF2 ACTN4 DMAC2L PPP5D1P VARS1 PRRC2A SULT1B1
ANKLE1 ZNF667 IQCF3 DVL1 INTS1 TMEM259 ZNF431 SMG5 PIEZO1 NPFFR1 LINC02210 USP5 CA5A UBTF XRCC2 SLFN12L ZNF626 PLCB3 EPB41L4A UNC80 SUPT6H ZNF506 PUS7L FAM47E HNRNPA1P54
TBC1D32 PES1 MGAT4C PATE4 SND1 KIF6 KIAA2012 AGO3 SCRIB SCAF1 ATAD3A TSLIG3C CSNK1G2 PLXNB2 CDC42BPB UGGT2 ZNF233 GSTA4 GSG1 GRINA PRDM7 ACBD7 RANBP17 CCDC148 RSPRY1
ZNF675 ZNF8 MAPKAPK2 PCNX3 SMARCD2 SOX11 ZC3H7B TMEM68 GCN1 HNRNPUL2 LRRC49 ZNF665 LMNB2 WSB1 CORO1B GYG2P1 PAAF1 GIPC1 SBF1 KDM5C TKT PSMD3 PKN1 ZNF280D CANT1
